Organism: Candida parapsilosis CDC317
Source: Gene Ontology annotations
Aspect: cellular component
Evidence codes: IEA electronic annotation

Genes annotated directly (3):
- HYS2: part of, IEA
- POL3: part of, IEA
- POL32: part of, IEA

GO term: delta DNA polymerase complex
A multimeric DNA polymerase enzyme complex which differs in composition amongst species; in humans it is a heterotetramer of four subunits of approximately 125, 50, 68 and 12kDa, while in S. cerevisiae, it has three different subunits which form a heterotrimer, and the active enzyme is a dimer of this heterotrimer. Functions in DNA replication, mismatch repair and excision repair.
Identifier: GO:0043625
Synonyms: delta-DNA polymerase complex
Parent terms: is a DNA polymerase complex; is a nuclear protein-containing complex; part of nuclear replisome
